blepharospasm
Danio rerio, Alliance of Genome Resources disease annotations

A focal dystonia that is characterized by the involuntary, forcible contraction of the muscles controlling eye blinks.

Identifier: DOID:529
Synonyms: blepharospasms
Parent terms: is a focal dystonia; is a eyelid disease
Child terms with annotated genes: Parkinson's disease 15 (1)
Evidence codes: IEA electronic annotation

Associated genes (1):
- drd5a (dopamine receptor D5a): implicated via orthology, IEA based on DRD5 (Hsa)

Further genes annotated to more specific terms (1):
- fbxo7 (F-box protein 7)
